# MYPOP

Organism: Homo sapiens
Source: miEAA, NPInter mature

microRNAs (26):
- hsa-miR-1297
- hsa-miR-26b-3p
- hsa-miR-200b-3p
- hsa-miR-873-5p
- hsa-miR-93-3p
- hsa-miR-320a-3p
- hsa-miR-3150a-3p
- hsa-miR-1260b
- hsa-miR-3202
- hsa-miR-26a-2-3p
- hsa-miR-1289
- hsa-miR-206
- hsa-miR-320b
- hsa-miR-550a-3p
- hsa-miR-320c
- hsa-miR-92a-2-5p
- hsa-miR-1183
- hsa-miR-1260a
- hsa-miR-320e
- hsa-miR-3179
- hsa-miR-200a-3p
- hsa-miR-532-3p
- hsa-miR-320d
- hsa-miR-4465
- hsa-miR-200c-3p
- hsa-miR-3175
